GO term: ATP export
Species: Homo sapiens
Database: Gene Ontology annotations
Description: The directed movement of ATP out of a cell or organelle.
Identifier: GO:1904669
Parent terms: is a ATP transport
Aspect: biological process
Evidence codes: IDA direct assay; IEA electronic annotation; IMP mutant phenotype

Genes annotated directly (8):
- ANKH (ANKH inorganic pyrophosphate transport regulator): involved in, IMP PMID:32639996; IMP PMID:35147247
- CALHM1 (calcium homeostasis modulator 1): involved in, IDA PMID:32832629; IEA
- CALHM2 (calcium homeostasis modulator family member 2): involved in, IDA PMID:32832629; IEA
- CALHM3 (calcium homeostasis modulator 3): involved in, IEA
- CALHM6 (calcium homeostasis modulator family member 6): involved in, IEA
- CD47 (CD47 molecule): acts upstream of or within, IDA (occurs in erythrocyte; has target start location cytoplasmic side of plasma membrane; has target end location external side of plasma membrane) PMID:24022490
- CR1 (complement C3b/C4b receptor 1 (Knops blood group)): acts upstream of or within, IDA (occurs in erythrocyte; has target start location cytoplasmic side of plasma membrane; has target end location external side of plasma membrane) PMID:24022490
- SLC17A9 (solute carrier family 17 member 9): acts upstream of positive effect, IMP PMID:23467297 | involved in, IEA
